microRNA set: PCDHGB4
Species: Homo sapiens
Database: miEAA, miRTarBase mature

microRNAs (6):
- hsa-miR-130b-5p
- hsa-miR-16-5p
- hsa-miR-218-1-3p
- hsa-miR-3157-5p
- hsa-miR-4691-3p
- hsa-miR-659-3p
